Organism: Caenorhabditis elegans
Source: WormEnrichr library KEGG 2019
Set type: genes taking part in a curated pathway

Genes (20):
- aldo-1 (Fructose-bisphosphate aldolase 1)
- aldo-2 (Fructose-bisphosphate aldolase 2)
- bre-1 (GDP-mannose 4,6 dehydratase 1)
- C05C8.7 (mannose-6-phosphate isomerase)
- F52B11.2 (putative phosphomannomutase)
- fbp-1 (Fructose-1,6-bisphosphatase isozyme 2)
- ger-1 (GDP-L-fucose synthase)
- gmd-2 (GDP-mannose 4,6 dehydratase 2)
- hxk-1 (Phosphotransferase)
- K03H1.13 (GDP-fucose pyrophosphorylase domain-containing protein)
- pfk-1.1 (ATP-dependent 6-phosphofructokinase 1)
- pfk-1.2 (ATP-dependent 6-phosphofructokinase 2)
- R04B5.5 (Sorbitol dehydrogenase)
- R04B5.6 (Sorbitol dehydrogenase)
- tag-335 (Mannose-1-phosphate guanylyltransferase catalytic subunit beta)
- tpi-1 (Triosephosphate isomerase)
- W02H5.8 (Triokinase/FMN cyclase)
- Y39G8B.1 (NADP-dependent oxidoreductase domain-containing protein)
- Y47D9A.1 (Nucleotidyl transferase domain-containing protein)
- ZK632.4 (putative mannose-6-phosphate isomerase)

Gene list: Fructose and mannose metabolism
